aminophylline
Homo sapiens, DSigDB

Evidence: approved drug, PubChem bioassay activity

Targets (10):
- ADORA1 (adenosine A1 receptor)
- ADORA2A (adenosine A2a receptor)
- ADORA2B (adenosine A2b receptor)
- ADORA3 (adenosine A3 receptor)
- PDE3A (phosphodiesterase 3A)
- PDE3B (phosphodiesterase 3B)
- PDE4A (phosphodiesterase 4A)
- PDE4B (phosphodiesterase 4B)
- PDE4C (phosphodiesterase 4C)
- PDE4D (phosphodiesterase 4D)
